Set: Ascorbic acid (HMDB00044)
Species: Homo sapiens
Database: Enrichr library HMDB Metabolites
Set type: enzymes and proteins linked to a metabolite
Resource: http://www.hmdb.ca/downloads

Genes (26):
P3H1, SLC23A3, P3H3, SLC23A1, BBOX1, OGFOD2, PLOD1, PAM, TMLHE, EGLN3, PLOD3, EGLN2, SLC23A2, P4HA1, PLOD2, DBH, EGLN1, P4HA3, ALKBH3, P4HB, P4HTM, OGFOD1, P3H2, CYB561A3, P4HA2,
PHYH
